Phenotype: Camptodactyly of toe
Species: Homo sapiens
Database: Human Phenotype Ontology gene annotations
Description: Camptodactyly is a painless flexion contracture of the proximal interphalangeal (PIP) joint that is usually gradually progressive. This term refers to camptodactyly of one or more toes.
Identifier: HP:0001836
Synonyms: Camptodactyly of feet
Parent terms: is a Flexion contracture of toe; is a Camptodactyly
Child terms with annotated genes: Contracture of the proximal interphalangeal joint of the 2nd toe (2); Contracture of the proximal interphalangeal joint of the 3rd toe (1); Contracture of the proximal interphalangeal joint of the 4th toe (1)

Genes with this phenotype in their diseases (14):
- SCARF2 (scavenger receptor class F member 2): van den Ende-Gupta syndrome (OMIM:600920)
- MMP2 (matrix metallopeptidase 2): multicentric osteolysis, nodulosis, and arthropathy (OMIM:259600)
- DSP (desmoplakin): Lethal acantholytic erosive disorder (ORPHA:158687, occasional)
- CHRNG (cholinergic receptor nicotinic gamma subunit): autosomal recessive multiple pterygium syndrome (OMIM:265000)
- PIEZO2 (piezo type mechanosensitive ion channel component 2): Gordon syndrome (OMIM:114300)
- GLI3 (GLI family zinc finger 3): Greig cephalopolysyndactyly syndrome (OMIM:175700, occasional)
- FBN2 (fibrillin 2): congenital contractural arachnodactyly (OMIM:121050, 2/14)
- PHF6 (PHD finger protein 6): Borjeson-Forssman-Lehmann syndrome (ORPHA:127, very frequent)
- MYL11 (myosin light chain 11): arthrogryposis, distal, type 1C (OMIM:619110, 2/13)
- JUP (junction plakoglobin): Lethal acantholytic erosive disorder (ORPHA:158687, occasional)
- FLNA (filamin A): terminal osseous dysplasia-pigmentary defects syndrome (OMIM:300244)
- PRG4 (proteoglycan 4): Camptodactyly-arthropathy-coxa-vara-pericarditis syndrome (ORPHA:2848, very frequent)
- FHL1 (four and a half LIM domains 1): Uruguay faciocardiomusculoskeletal syndrome (OMIM:300280)
- FGFR3 (fibroblast growth factor receptor 3): camptodactyly-tall stature-scoliosis-hearing loss syndrome (OMIM:610474)

Further genes annotated to more specific terms (3):
- BCOR (BCL6 corepressor)
- IPO8 (importin 8)
- PPP2R5D (protein phosphatase 2 regulatory subunit B'delta)
